Gene group: Dream transcriptional repressor complex, rbf2 variant (DRM-R2)
Species: Drosophila melanogaster
Database: FlyBase gene groups
Identifier: FBgg0001983
Parent terms: subgroup of Muvb complex groups (MUVB-C)

Members (9):
Caf1-55, Dp, E2f2, lin-52, mip120, mip130, mip40, Myb, Rbf2
